# cytoplasmic side of mitochondrial outer membrane (GO:0032473)

Organism: Mus musculus
Source: miEAA, GO Annotations indirect mature

microRNAs (3):
- mmu-miR-142a-5p
- mmu-miR-30e-5p
- mmu-miR-205-5p
